Organism: Drosophila melanogaster
Source: Gene Ontology annotations
Aspect: molecular function
Evidence codes: IEA electronic annotation

Genes annotated directly (2):
- betaggt-I (beta subunit of type I geranylgeranyl transferase): enables, IEA
- RabGGTb: enables, IEA

Further genes annotated to more specific terms (3):
- Fnta (Farnesyl transferase alpha subunit)
- RabGGTa
- temp (tempura)

GO term: protein geranylgeranyltransferase activity
Catalysis of the covalent addition of a geranylgeranyl (20-carbon isoprenoid) group via thioether linkages to a cysteine residue at or near the C terminus of a protein.
Identifier: GO:0004661
Synonyms: protein-cysteine geranylgeranyltransferase activity
Parent terms: is a protein prenyltransferase activity
Child terms with annotated genes: CAAX-protein geranylgeranyltransferase activity (2); Rab geranylgeranyltransferase activity (3)
